Organism: Homo sapiens
Source: Harmonizome dataset GeneRIF Biological Term Annotations
Set type: biological term
Association: gene-biological term associations from literature-supported statements describing functions of genes
Measurement: association by literature curation

Genes (16):
- SELL (selectin L)
- SELPLG (selectin P ligand)
- TNF (tumor necrosis factor)
- CASP3 (caspase 3)
- IFNG (interferon gamma)
- CYBA (cytochrome b-245 alpha chain)
- MAPK3 (mitogen-activated protein kinase 3)
- CYBB (cytochrome b-245 beta chain)
- MAPK1 (mitogen-activated protein kinase 1)
- BCL2A1 (BCL2 related protein A1)
- CXCR2 (C-X-C motif chemokine receptor 2)
- SYK (spleen associated tyrosine kinase)
- PLIN1 (perilipin 1)
- SP110 (SP110 nuclear body protein)
- ABL1 (ABL proto-oncogene 1, non-receptor tyrosine kinase)
- NPC1 (NPC intracellular cholesterol transporter 1)

Gene set: phagocytophilum
